Organism: Homo sapiens
Source: Enrichr library Pfam InterPro Domains
Set type: genes whose proteins contain a domain or belong to a family
Resource: ftp://ftp.ebi.ac.uk/pub/databases/interpro/

Genes (18):
- ALOX12 (arachidonate 12-lipoxygenase, 12S type)
- ALOX12B (arachidonate 12-lipoxygenase, 12R type)
- ALOX15 (arachidonate 15-lipoxygenase)
- ALOX15B (arachidonate 15-lipoxygenase type B)
- ALOX5 (arachidonate 5-lipoxygenase)
- ALOXE3 (arachidonate epidermal lipoxygenase 3)
- DENND5A (DENN domain containing 5A)
- DENND5B (DENN domain containing 5B)
- IPR001024
- LIPG (lipase G, endothelial type)
- LPL (lipoprotein lipase)
- PKD1L1 (polycystin 1 like 1, transient receptor potential channel interacting)
- PKD1L2 (polycystin 1 like 2 (gene/pseudogene))
- PKDREJ (polycystin family receptor for egg jelly)
- PNLIP (pancreatic lipase)
- PNLIPRP1 (pancreatic lipase related protein 1)
- PNLIPRP2 (pancreatic lipase related protein 2 (gene/pseudogene))
- PNLIPRP3 (pancreatic lipase related protein 3)

Gene list: LipOase LH2
